microRNA set: chenodeoxycholate 7-alpha-dehydrogenase (NAD+) activity (GO:0106281)
Species: Homo sapiens
Database: miEAA, GO Annotations indirect mature

microRNAs (6):
- hsa-miR-124-3p
- hsa-miR-320a-3p
- hsa-miR-92a-3p
- hsa-miR-877-3p
- hsa-miR-34a-5p
- hsa-miR-196b-5p
